positive regulation of fibroblast migration (GO:0010763)
Rattus norvegicus, miEAA, GO Annotations indirect mature

microRNAs (5):
- rno-miR-1-3p
- rno-miR-124-3p
- rno-miR-145-5p
- rno-miR-214-3p
- rno-miR-29b-3p
